UDP-N-acetylglucosamine transmembrane transporter activity
Rattus norvegicus, Gene Ontology annotations

Enables the transfer of a UDP-N-acetylglucosamine from one side of a membrane to the other. N-acetylglucosamine is a substance composed of N-acetylglucosamine, a common structural unit of oligosaccharides, in glycosidic linkage with uridine diphosphate.

Identifier: GO:0005462
Parent terms: is a pyrimidine nucleotide-sugar transmembrane transporter activity
Aspect: molecular function
Evidence codes: IBA biological aspect of ancestor; IEA electronic annotation; ISO sequence orthology; ISS sequence or structural similarity

Genes annotated directly (5):
- Slc35g3 (solute carrier family 35, member G3): enables, ISS
- Slc35d2 (solute carrier family 35 member D2): enables, IBA
- Slc35d4 (solute carrier family 35 member D4): enables, ISO
- Slc35d1 (solute carrier family 35 member D1): enables, IBA
- Slc35b4 (solute carrier family 35 member B4): enables, IBA; IEA; ISO
